Notch signaling pathway
Canis lupus familiaris, Gene Ontology annotations

The series of molecular signals initiated by an extracellular ligand binding to the receptor Notch on the surface of a target cell, and ending with the regulation of a downstream cellular process, e.g. transcription.

Identifier: GO:0007219
Synonyms: N signaling pathway; N signalling pathway; Notch receptor signaling pathway; Notch receptor signalling pathway; Notch signalling pathway; Notch-receptor signaling pathway
Parent terms: is a cell surface receptor signaling pathway
Child terms with annotated genes: positive regulation of transcription of Notch receptor target (4)
Aspect: biological process
Evidence codes: IBA biological aspect of ancestor; IEA electronic annotation; ISS sequence or structural similarity

Genes annotated directly (2):
- HEY1 (hes related family bHLH transcription factor with YRPW motif 1): involved in, ISS; IEA
- HELT (helt bHLH transcription factor): involved in, IBA

Genes annotated directly: involved in, IBA; IEA (8):
- APH1A (aph-1 homolog A, gamma-secretase subunit)
- APH1B (aph-1 homolog B, gamma-secretase subunit)
- ADAM10 (ADAM metallopeptidase domain 10)
- HEYL (hes related family bHLH transcription factor with YRPW motif like)
- HEY2 (hes related family bHLH transcription factor with YRPW motif 2)
- PSEN1 (presenilin 1)
- SUSD5 (sushi domain containing 5)
- HES5 (hes family bHLH transcription factor 5)

Genes annotated directly: involved in, IEA (28):
A0A8I3RVQ1 ADAM17 ASCL1 BLOC1S2 DLL3 DTX3 DTX3L DTX4 GNPTAB HOXD3 JAG1 JAG2 MAML1 MAML2 MAML3 MIB1 NLE1 NOTCH1 NOTCH2 NOTCH3 NRARP POFUT1 PSEN2 RITA1 SNAI1
SNAI2 SORBS2 TRAF7

Genes annotated directly: involved in, IEA; IBA (4):
DTX1, DTX2, DLL4, DLL1

Further genes annotated to more specific terms (1):
- RBPJ (recombination signal binding protein for immunoglobulin kappa J region)
